formate dehydrogenase (NAD+) activity
Candida albicans SC5314, Gene Ontology annotations

Catalysis of the reaction: formate + NAD+ = CO2 + NADH.

Identifier: GO:0008863
Parent terms: is a oxidoreductase activity, acting on CH or CH2 groups, NAD or NADP as acceptor
Aspect: molecular function
Evidence codes: IBA biological aspect of ancestor; IMP mutant phenotype; ISS sequence or structural similarity

Genes annotated directly (3):
- CAALFM_C210070WA (uncharacterized protein): enables, IBA
- CAALFM_C503770CA (uncharacterized protein): enables, IMP PMID:40854125; IBA
- FDH1 (formate dehydrogenase (NAD+)): enables, IMP PMID:40854125; ISS PMID:12794933; IBA
